# autosomal recessive primary microcephaly

Organism: Homo sapiens
Source: DISEASES (Jensen lab), knowledge channel; confidence from 1 to 5

A primary microcephaly characterized by microcephaly present at birth, where the brain is small but has normal architecture, and nonprogressive mental retardation that has material basis in an autosomal recessive mutation.

Genes annotated directly: confidence 5, MedlinePlus (8):
- STIL (STIL centriolar assembly protein)
- CEP152 (centrosomal protein 152)
- CPAP (centrosome assembly and centriole elongation protein)
- WDR62 (WD repeat domain 62)
- CDK5RAP2 (CDK5 regulatory subunit associated protein 2)
- ASPM (assembly factor for spindle microtubules)
- KNL1 (kinetochore scaffold 1)
- MCPH1 (microcephalin 1)

Identifier: DOID:0070296
Synonyms: MCPH; microcephalia vera; microcephaly vera; primary hereditary microcephaly; true microcephaly
Parent terms: is a autosomal recessive disease; is a primary microcephaly
